GO term: cell-cell signaling
Species: Bos taurus
Database: Gene Ontology annotations
Description: Any process that mediates the transfer of information from one cell to another. This process includes signal transduction in the receiving cell and, where applicable, release of a ligand and any processes that actively facilitate its transport and presentation to the receiving cell. Examples include signaling via soluble ligands, via cell adhesion molecules and via gap junctions.
Identifier: GO:0007267
Synonyms: cell-cell signalling
Parent terms: is a cell communication; is a signaling
Child terms with annotated genes: mesodermal-endodermal cell signaling (1); gamma-aminobutyric acid signaling pathway (14); signal release (71); autocrine signaling (1); paracrine signaling (2); endocrine signaling (1); cell-cell signaling involved in cell fate commitment (1); c-di-GMP signaling (1); Purkinje myocyte to ventricular cardiac muscle cell signaling (3); synaptic signaling (204); glial cell-neuron signaling (1); neuron-glial cell signaling (1)
Aspect: biological process
Evidence codes: IBA biological aspect of ancestor; IEA electronic annotation; ISS sequence or structural similarity

Genes annotated directly (6):
- CCL3 (chemokine (C-C motif) ligand 3): involved in, ISS
- GJA1 (gap junction protein alpha 1): involved in, IEA; ISS; IBA
- GJB2 (gap junction protein beta 2): involved in, ISS; IBA; IEA
- GJB4 (gap junction protein beta 4): involved in, IBA; IEA
- GJD2 (gap junction protein delta 2): involved in, ISS; IBA
- POMC (proopiomelanocortin): involved in, IBA; IEA

Genes annotated directly: involved in, IEA (15):
- CCL5 (C-C motif chemokine ligand 5)
- CCL8 (chemokine (C-C motif) ligand 8)
- CCR5 (C-C motif chemokine receptor 5)
- DHH (desert hedgehog signaling molecule)
- EDN1 (endothelin 1)
- EFNB3 (ephrin B3)
- EREG (epiregulin)
- GPNMB (glycoprotein nmb)
- IHH (Indian hedgehog signaling molecule)
- SH2D1A (SH2 domain containing 1A)
- SHH (sonic hedgehog signaling molecule)
- STAB1 (stabilin 1)
- THY1 (Thy-1 cell surface antigen)
- WNT1 (Wnt family member 1)
- WNT2 (Wnt family member 2)

Genes annotated directly: involved in, IBA (21):
ADRA1A, ADRA1B, ADRA1D, FGFBP1, FJX1, GJA10, GJA3, GJA4, GJA5, GJA8, GJA9, GJB1, GJB3, GJB5, GJB6, GJC1, GJC2, GJC3, GJE1, PANX2, PANX3

Further genes annotated to more specific terms (255):
CHRNA7, PRKACA, S100A9, CALB2, GRIN2A, P2RX6, NOTCH1, GABRR3, LOC112441549, GRIK4, WNK4, DLG3, CHRNA4, RAB11B, C1QL2, SYK, ADAM17, CBLN3, GABRA6, ARRB2, LRRK2, RIMS1, NPFF, PPFIA3, CDK16,
LY6H, SV2B, INHBA, GABRP, A0AAF6YH10, CPLX3, CACNB2, CHRNB3, GLRA1, SPG11, MPP2, GABRB3, SNCA, GABBR1, DLL1, RYR2, HTR2A, UNC13B, SLC18A2, P2RX1, PARK7, GLRB, DOC2A, ADCYAP1, F2R,
SLC44A4, SV2A, DRD2, NOS2, STX19, PRKCB, PTPRD, SV2C, RIC3, SNCG, PRL, TH, SNAP25, CHRNA2, NPPC, CHRM3, GRM7, EEA1, CADPS, NAPA, FAM3B, GRM1, DRD5, SYN3, SLC17A7,
A0AAA9S9T4, SYT10, INS, PNOC, ITGAE, GRK2, RAB11FIP2, LIN7B, UNC13A, DRD3, GRIA3, HNF1B, STX1B, CHRNE, HTR1A, CHRNA10, HTR4, SNX19, SLC18A3, HTR5B, FCER1G, GLRA4, PRR7, SNAP29, LYNX1,
FSHB, DAGLA, DAG1, KCNMA1, ABCA1, C1QL1, CADPS2, NOS1, NR3C1, SYT1, CHRNA9, GRIN2D, SYT8, NLGN3, CD34, HNF1A, NAPB, GABBR2, GRIN3B, SYN2, HTR7, DRD1, TENM2, GABRR2, CNR1,
SLC6A2, CHRM4, RPH3A, P2RX3, FABP5, GPR156, HAPLN4, HTR1E, PLCL2, STXBP1, DOC2B, FGF22, KPNA1, PLG, GABRB1, ELFN1, HTR1B, GABRA1, GABRG1, GRIN2B, OPRM1, HTR6, RAB3A, GRID2, DLG1,
MAFA, UNC13C, CHRNA3, HRH4, VGF, SCN5A, CHRNA6, NTRK2, LIN7A, RELA, G3MZX4, KCNQ1, SNCB, PTPRN, GRIN2C, GRIN3A, LEP, STAC3, SLC17A6, RAB1A, SYT3, DLG2, HMGA2, CHRND, PMCH,
INSYN1, VPS54, CHRM5, HTR5A, CBLN1, GABRA5, CPLX1, SLC6A5, SNAPIN, ELFN2, NPY, PDZD11, HRH1, CHRNA5, CDK5R1, CHRM1, CHRNA1, RPH3AL, IL1RAP, CHRM2, TRPM4, VIP, CHRNB1, OTOF, P2RX4,
GLRA3, CGAS, CHRNB4, GABRQ, CHRNG, SNAP47, IGSF21, GABRB2, LIN7C, HTR1D, RAPSN, ANXA9, SYN1, RGS10, STXBP2, ADIPOQ, DLG4, PVALB, SLC30A8, GHRH, NIBAN2, C1QL4, CHRNB2, GABRG2, FSHR,
P2RX7, CNR2, GABRA4, PTPRS, HTR2B, GABRA2, SELENOT, PDLIM4, EXOC3L1, GRIA2, AGRN, CPLX2, SHISA6, GABRA3, NPAS4, GABRG3, CEP89, TAAR8, C1QL3, HTR1F, P2RX2, VAMP2, FKBP1B, EDNRB, GH1,
ADORA2A, DRD4, CPLX4, HRH3, GNA11
